Organism: Homo sapiens
Source: Harmonizome dataset GDSC Cell Line Gene Expression Profiles
Set type: cell line
Association: gene-cell line associations by differential expression of gene across cell lines
Measurement: gene expression by microarray

High expression (201):
CWC25, CBX1, POLDIP2, ENY2, CYP2B7P, NFE2L1, BLTP2, SDF2, MIA3, ZNF652, TDRD1, PIP4K2B, CRNKL1, SPAG5, EGLN2, PSMB3, YIPF1, UBE2V2, FMOD, SCGB1D2, VEZF1, COG2, AATF, EIF3H, SCGB2A2,
EBAG9, YWHAZ, HOXB2, APPBP2, ZNF552, PPT1, CLTC, EIF4G2, BLVRB, MRPL13, TOB1, PHF20L1, SNX11, CCT3, KCTD3, RPL23, PPM1D, LPCAT3, KAT7, DSTN, PRLR, DIO1, SCGB2A1, TIMM17A, LASP1,
DEPTOR, CD164, RABEP1, PHB1, PHKB, UGDH, FBXL6, PABPC3, SHLD2, TRPS1, COMMD10, ZFYVE21, CALCOCO2, OTOR, ACADSB, EGF, CSAD, RAD21, GGPS1, RHOA, DOP1B, COX6C, STARD3, ABCD3, COPS5,
EMC2, SLC22A5, SOCS7, S100A14, LGALS8, ATAD2, PRDX1, WDR26, FOXA1, ATP5MC1, CRISP3, SCP2, GOLM1, ERBB2, SRP9, NAPA, PAPSS2, MYBPC3, UNC119, VPS28, HDAC11, ARFGEF1, PGAP3, ESR1, HMGCS2,
XBP1, ZNF696, PLA2G12A, FAH, PEX11A, REEP5, SNF8, RNF19A, ADSS2, SLC25A16, GALNT7, PIP, RBX1, CD46, RIMS1, RNF139, PPP5C, ARFIP2, SPDEF, SRSF1, TRIM3, TM9SF2, MRFAP1L1, PLAA, IGFBP5,
SEC23IP, IDI1, SLC9D1, MFAP3L, SYCP2, CYC1, PANK3, ACSL1, PIK3R3, PBX1, PMVK, SKP1, SETMAR, TMA7, POLR2L, GRB7, ZFAND6, UBC, MAGED2, HACD3, AZIN1, IL1R1, AR, LRBA, RGS11,
NAP1L2, POLR2K, DHX29, MRPL24, HSP90AB1, COXFA4, NDUFB1, MTARC2, SUPT4H1, EIF3E, SLC35A1, PDK2, ENSA, SLC44A4, TSPAN13, PSMC1, SLC24A3, PHEX, IRX5, ALDH3B2, ACOT13, AZGP1, CBR3, UQCRQ, NUCKS1,
ARL1, CD5L, BCAS1, NPTN, PVT1, PEX26, NME1, CYP2B6, WASHC5, GSTM3, UQCR10, ITPKC, ARF1, GREB1, TFF3, KLF15, TFB2M, TBX3, MGAT4A, ZMPSTE24, FAAH, GNL3, PCGF2, EMC3, PDCD6IP,
RAD54B

Low expression (248):
AGPS, ASXL2, EPOR, NFU1, ATP5PF, PPT2, IGF2BP3, LUZP1, CEP57, CHMP4A, ACD, CBR1, CPNE1, PGS1, EZH1, CCDC93, USP16, IMPA1, KPNB1, ADAMTS12, EMC1, SERPINE2, CCT8, PLSCR1, GOLGA8A,
KARS1, SYNPO2, GPATCH8, PLAAT1, ZBTB18, CALML3, SLC9A6, CIAO2B, GPX1, COPS7B, BEST1, RBBP8, PROCR, CCDC90B, KPNA6, DNM1, BIN3, ADA, SLC16A1, ACSL4, FLCN, TMEM39B, VEGFB, VPS4A, ACBD4,
EXTL2, DVL2, BLMH, TCF4, MTCL1, KCNAB2, DDOST, LPCAT1, ZBTB48, ARHGAP24, EXOC3, APOBEC3C, GRIK1, GTF2F1, ZDHHC11, PIGL, CBFB, ZDHHC4, GRB2, FOSL1, GLG1, LCAT, MTHFR, MAP4K4, STX16,
G6PC1, DFFA, CASC3, ALPL, RASSF8, ADPRH, ING3, CEACAM21, ATF3, JRKL, WRAP53, LIFR, SDHAF3, UBR4, CHRNB1, CACNA1C, NELFE, RBM15, SLC22A1, PLG, UBE2E3, PIK3CD, ZNF426, BNC2, MED1,
PML, CXCL1, CHST2, ENTPD4, HSPBAP1, HBEGF, GPN2, SUPT7L, GOSR1, SMURF1, ANK2, ART1, AGO1, ZNF266, ICOS, KCNAB3, HSD17B11, TMX4, TBPL1, LSP1, CEP72, ADCY8, CNP, PEX14, LTN1,
MAP1B, RUNDC3B, TLX2, OSBPL3, KCTD12, GOLGA8B, CA3, CLEC1A, ABCC4, NEK9, CTNNBL1, ITIH3, IL36A, PLSCR3, WIPF2, NPAS3, COL14A1, CA9, HDAC5, NPC1, PLAG1, PLPBP, DDX52, PLCB3, NPL,
OR2W1, ADARB1, COL6A2, VSIG4, PRSS3, TPST1, PMAIP1, ZNF385D, PNPLA3, HGF, MON1B, MLX, GRN, SAGE1, CHST5, IFI6, COL9A3, TOMM34, LRRC37A, HIF3A, NARF, VASH2, SUZ12, NKIRAS2, PLAU,
NECAP2, FBXO31, UGT1A6, SYP, EMP3, SCG2, CCR7, PADI4, ARL4D, CABP1, DCPS, UPP1, PTDSS1, SLC34A1, PTCD3, LYN, HDAC6, ALKBH4, BMAL2, SNAPC2, TRRAP, GSPT2, EHBP1, HYOU1, MYL6B,
TYK2, NOL9, CCDC57, IRAK1, NRL, THYN1, PGM1, CD72, ANKRD11, HMGN4, DNAJC24, MAPK7, KRT38, TBKBP1, MYH3, PCSK5, PRG4, ZFP64, ECHDC1, ADAM23, HMBS, WDTC1, LRP4, TRPV5, GALNT8,
TNPO2, RNMT, CSNK2A2, PRKG2, AKT3, RGS14, FGF8, NT5E, PELI1, USP11, ETV4, TRIM58, THG1L, PRO2964, ST6GALNAC4, PRKD3, EBI3, SLC2A6, NUDC, GPATCH3, SATB2, PHF24, FOXD1

Set: ZR-75-30
